Relations of Homo sapiens PRPSAP1 in curated interaction databases, through Pathway Commons

PRPSAP1 interacts with ABI1 (IntAct/BioGRID) [PMID 31980649]; ANKRD28 (BioGRID) [PMID 33961781]; ANKRD44 (BioGRID) [PMID 33961781]; ASB18 (BioGRID) [PMID 24337577]; ASB9 (BioGRID) [PMID 24337577]; BRD7 (BioGRID) [PMID 30940648]; CAPN7 (IntAct/BioGRID) [PMID 32296183]; CAV1 (IntAct/BioGRID) [PMID 31980649]; CAV2 (IntAct/BioGRID) [PMID 31980649]; CCNF (BioGRID) [PMID 36114006]; CD2BP2 (IntAct/BioGRID) [PMID 17353931]; CDC42 (IntAct/BioGRID) [PMID 31980649]; CFTR (IntAct) [PMID 36012204]; CLEC16A (BioGRID) [PMID 36538041]; COPS5 (IntAct/BioGRID) [PMID 21145461]; DDX17 (BioGRID) [PMID 22863883]; DDX19B (IntAct/HPRD) [PMID 16169070]; DDX5 (BioGRID) [PMID 22863883]; DNAAF8 (IntAct/BioGRID) [PMID 28514442, 33961781]; DOK2 (IntAct/BioGRID) [PMID 31980649]; EFTUD2 (BioGRID) [PMID 28515276]; EGLN1 (BioGRID) [PMID 35831314]; ELK4 (IntAct/BioGRID) [PMID 31980649]; EMC4 (BioGRID) [PMID 27342126]; ENG (IntAct/BioGRID) [PMID 31540324].
PRPSAP1 interacts with FAM174A (BioGRID) [PMID 33961781]; FBXO32 (BioGRID) [PMID 33462405]; FBXW11 (BioGRID) [PMID 25515538]; FGR (IntAct/BioGRID) [PMID 31980649]; FYN (IntAct/BioGRID) [PMID 31980649]; HCK (IntAct/BioGRID) [PMID 31980649]; HOMER1 (BioGRID) [PMID 33961781]; HSPA5 (BioGRID) [PMID 36042349]; IFI16 (BioGRID) [PMID 31665637]; ILK (IntAct/BioGRID) [PMID 17353931]; ITFG1 (BioGRID) [PMID 25437307]; IVNS1ABP (IntAct/BioGRID) [PMID 26186194, 28514442, 33961781]; JUN (IntAct) [PMID 25609649]; KBTBD4 (BioGRID) [PMID 33417871]; MAB21L2 (IntAct/BioGRID) [PMID 30833792]; MAGOHB (IntAct/BioGRID) [PMID 32296183]; MAPK1 (BioGRID) [PMID 21988832]; MAPK7 (IntAct/BioGRID) [PMID 31980649]; MAPK8 (IntAct/BioGRID) [PMID 31980649]; MAX (BIND) [PMID 12808131]; MMS19 (BioGRID) [PMID 22678362]; MTDH (BioGRID) [PMID 22199357]; MYC (BIND) [PMID 12808131]; NCK1 (IntAct/BioGRID) [PMID 31980649]; NUAK1 (IntAct/BioGRID) [PMID 17353931].
PRPSAP1 interacts with NXPH1 (BioGRID) [PMID 33961781]; PAK1 (IntAct/BioGRID) [PMID 31980649]; PAK4 (IntAct) [PMID 29100370]; PARP1 (BioGRID) [PMID 35271311]; PAXIP1 (BioGRID) [PMID 22990118]; PHB1 (BioGRID) [PMID 27025967]; PLD6 (BioGRID) [PMID 35007762]; PLEKHA4 (BioGRID) [PMID 31091453]; PLEKHF2 (IntAct/BioGRID/HPRD) [PMID 16189514]; PPP1R15A (IntAct) [PMID 29109149]; PPP6R1 (BioGRID) [PMID 33961781]; PRKCA (IntAct/BioGRID) [PMID 31980649]; PRKCG (IntAct/BioGRID) [PMID 31980649]; PRKD1 (IntAct/BioGRID) [PMID 31980649]; PRKN (BioGRID) [PMID 35256949, 35509820]; PRKRA (IntAct/BioGRID) [PMID 17353931]; PRMT1 (BioGRID) [PMID 34728620]; PRPS1 (IntAct/BioGRID/HPRD) [PMID 9366267, 16189514, 25416956, 25910212, 26186194, 26344197 and 5 more]; PRPS2 (IntAct/BioGRID/HPRD) [PMID 9366267, 25416956, 26186194, 26344197, 28514442, 32296183 and 1 more]; PRPSAP2 (IntAct/BioGRID) [PMID 26186194, 28514442, 32296183, 33961781]; PSPH (IntAct/BioGRID) [PMID 17353931]; PTP4A3 (IntAct/BioGRID) [PMID 17353931]; PTPN12 (IntAct/BioGRID) [PMID 31980649]; PXN (IntAct/BioGRID) [PMID 31980649]; RAB5A (IntAct/BioGRID) [PMID 31980649].
PRPSAP1 interacts with RAC1 (IntAct/BioGRID) [PMID 31980649]; RAPGEF2 (IntAct/BioGRID) [PMID 26496610]; RASA1 (IntAct/BioGRID) [PMID 31980649]; RHOC (BioGRID) [PMID 35831314]; RIGI (BioGRID) [PMID 32513696]; RPL35 (BioGRID) [PMID 22863883]; S100A6 (BioGRID) [PMID 33961781]; SH2D3C (IntAct/BioGRID) [PMID 31980649]; SH3BGRL (IntAct/BioGRID) [PMID 31980649]; SMG9 (IntAct/BioGRID) [PMID 26496610]; SOCS1 (IntAct/BioGRID) [PMID 31980649]; SYNJ2BP (BioGRID) [PMID 33961781]; TAF1 (BIND) [PMID 12808131]; TMBIM4 (IntAct/BioGRID) [PMID 17353931]; TNIK (IntAct) [PMID 17353931]; TRAF6 (IntAct) [PMID 17353931]; TRIM28 (BioGRID) [PMID 29955894]; TRIM67 (BioGRID) [PMID 36215168]; TRIM7 (BioGRID) [PMID 33961781]; UBE2I (BioGRID) [PMID 32296183]; UBE2O (BioGRID) [PMID 36273042]; UBLCP1 (BioGRID) [PMID 22939629]; UFL1 (BioGRID) [PMID 32807901]; USP15 (BioGRID) [PMID 28276505]; VAV1 (IntAct/BioGRID) [PMID 31980649].
PRPSAP1 interacts with WDR5 (BioGRID) [PMID 33022573]; XPO1 (BioGRID) [PMID 26673895]; YWHAE (BioGRID) [PMID 20462248, 23472066]; ZFP36L2 (BioGRID) [PMID 29449217]; ZRANB1 (BioGRID) [PMID 35944360].